Structure: serosa of seminal vesicle
Species: Mus musculus
Database: Alliance of Genome Resources curated wild-type expression
Identifier: EMAPA:29775
Parent terms: part of seminal vesicle
Aspect: anatomical structure

Genes expressed here (4):
- Rspo1 (R-spondin 1): (TS25, RNA in situ)
- Rspo3 (R-spondin 3): (TS28, RNA in situ); (TS25, RNA in situ)
- Wnt5b (WNT family member 5B): (TS25, RNA in situ)
- Wt1 (WT1 transcription factor): (TS25, RNA in situ); (TS25, RNA in situ) PMID:21905163
